Muscle Smooth
Rattus norvegicus, miEAA, miRWalk Organs mature

microRNAs (8):
- rno-miR-145-5p
- rno-miR-150-5p
- rno-miR-208a-3p
- rno-miR-21-5p
- rno-miR-221-3p
- rno-miR-31a-5p
- rno-miR-222-3p
- rno-miR-194-5p
